Organism: Candidozyma auris
Source: Gene Ontology annotations
Aspect: biological process
Evidence codes: IEA electronic annotation

Genes annotated directly: acts upstream of or within, IEA (6):
B9J08_000293, B9J08_000638, B9J08_001568, B9J08_003749, B9J08_001702, B9J08_001068

GO term: mitochondrial translation
The chemical reactions and pathways resulting in the formation of a protein in a mitochondrion. This is a ribosome-mediated process in which the information in messenger RNA (mRNA) is used to specify the sequence of amino acids in the protein; the mitochondrion has its own ribosomes and transfer RNAs, and uses a genetic code that differs from the nuclear code.
Identifier: GO:0032543
Synonyms: mitochondrial protein anabolism; mitochondrial protein biosynthesis; mitochondrial protein formation; mitochondrial protein synthesis; mitochondrial protein translation
Parent terms: is a translation; part of mitochondrial gene expression
